Organism: Homo sapiens
Source: MSigDB 2026.2.Hs, Human Phenotype Ontology

Members (26):
ALK, ATP1A2, ATP1A3, CACNA1A, CLCN7, FRMD5, GBA1, HACE1, KIF1B, LIN28B, LMO1, MT-TL2, MYCN, OSTM1, PHOX2B, RHOBTB2, SCN2A, SLC1A3, SLC2A1, SLC35A2, SLC6A3, SNX10, TCIRG1, TMEM240, TNFSF11,
VPS13D

Gene list: HP_SACCADIC_OSCILLATION
Saccadic oscillation. An involuntary abnormality of fixation in which there is an abnormal saccade away from fixation followed by an immediate corrective saccade. [https://orcid.org/0000-0003-0986-4123]
Exact source: HP:0032104
